Curated Gene Ontology annotations of one organism
Evidence codes: ISS sequence or structural similarity

mitochondrial inner membrane (cellular component, GO:0005743)
- MT-CYB (Cytochrome b): located in, ISS

Organism: Reithrodontomys mexicanus
